Organism: Homo sapiens
Source: Harmonizome dataset GeneSigDB Published Gene Signatures
Set type: PubMedID
Association: gene-PubMedID associations by PubMedID of publication reporting gene signature
Measurement: association by data aggregation

Genes (602):
AASS, ABCB1, ABCB4, ABCB8, ABCF2, ABHD11, ACHE, ACTB, ACTL6B, ACTR3B, ADAM22, ADCK2, ADCY1, ADCYAP1R1, AEBP1, AGFG2, AGK, AGR2, AHCYL2, AHR, AIMP2, AKAP9, AKR1B1, AKR1B10, AKR1D1,
ALKBH4, AMPH, ANKMY2, ANKRD7, ANLN, AOAH, AP1S1, AP4M1, AP5Z1, AQP1, ARF6, ARHGEF5, ARPC1A, ARPC1B, ASB4, ASIC3, ASNS, ATP5MF, ATP6V0A4, ATP6V0E2, ATP6V1F, ATXN7L1, AUTS2, AVL9, AZGP1,
BAZ1B, BBS9, BCAP29, BCL7B, BET1, BLVRA, BPGM, BRAF, BRI3, BUD31, BZW2, C1GALT1, C7orf25, CACNA2D1, CADPS2, CALCR, CALD1, CALN1, CALU, CAMK2B, CAPZA2, CARD11, CASD1, CASP2, CAV1,
CAV2, CBLL1, CBX3, CCDC177, CCL24, CCL26, CCT6A, CCZ1B, CD36, CDK13, CDK14, CDK5, CDK6, CEP41, CFAP69, CFTR, CHCHD2, CHCHD3, CHN2, CHRM2, CHST12, CLCN1, CLDN12, CLDN15, CLDN3,
CLDN4, CLEC5A, CLIP2, CNOT4, CNTNAP2, COA1, COBL, COG5, COL1A2, COPG2, COPS6, COX19, COXFA4, CPA1, CPA2, CPA4, CPA5, CPED1, CPSF4, CPVL, CRCP, CREB3L2, CREB5, CRHR2, CROT,
CUL1, CUX1, CYCS, CYP2W1, CYP3A4, CYP3A43, CYP3A5, CYP3A7, CYP51A1, CYREN, CYTH3, DBF4, DDC, DDX56, DENND2A, DGKB, DGKI, DLD, DLX5, DLX6, DMTF1, DNAAF5, DNAH11, DNAJB6, DNAJB9,
DNAJC2, DOCK4, DPP6, DPY19L1, DUS4L, DYNC1I1, DYNC2I1, EGFR, EIF2AK1, EIF3B, EIF4H, ELMO1, ELN, EN2, EPHA1, EPHB4, EPHB6, EPO, EPS15P1, ETV1, EVX1, EZH2, FAM131B, FAM3C, FASTK,
FASTKD4, FBXL18, FBXO24, FGL2, FIGNL1, FIS1, FKBP14, FKBP6, FKBP9P1, FLNC, FSCN1, FSCN3, FZD1, FZD9, GABPB1, GALNT11, GALNT17, GARS1, GATAD1, GCC1, GCK, GHRHR, GIMAP4, GIMAP5, GIMAP6,
GLCCI1, GLI3, GNA12, GNAI1, GNB2, GNG11, GNGT1, GPER1, GPNMB, GPR22, GPR37, GPR85, GRB10, GRM3, GRM8, GSAP, GSDME, GSTK1, GTF2I, GTF2IRD1, GUSB, H2AZ2, HBP1, HDAC9, HECW1,
HGF, HIBADH, HILPDA, HIP1, HIPK2, HNRNPA2B1, HOXA1, HOXA10, HOXA11, HOXA13, HOXA2, HOXA3, HOXA4, HOXA5, HOXA6, HOXA7, HOXA9, HSPB1, HTR5A, HUS1, HYAL4, ICA1, IFRD1, IFT22, IFT56,
IGF2BP3, IGFBP1, IGFBP3, IKZF1, IL6, IMMP2L, IMPDH1, ING3, INHBA, INMT, INSIG1, INTS1, INTS15, IQCE, IRF5, ITGB8, KBTBD2, KCND2, KCNH2, KCTD7, KDELR2, KDM7A, KEL, KIAA0087, KIAA1549,
KLHDC10, KLHL7, KMT2C, KMT2E, LAMB1, LAMB4, LANCL2, LAT2, LEP, LFNG, LIMK1, LMTK2, LRRC17, LRRC61, LRRN3, LSM5, LUC7L2, MAD1L1, MAGI2, MAP2K2, MATCAP2, MCM7, MDFIC, MDH2, MEOX2,
MEPCE, MEST, MET, METTL2A, MGAM, MICALL2, MIOS, MIR106B, MIR671, MKLN1, MKRN1, MLXIPL, MOSPD3, MPLKIP, MRM2, MRPL32, MRPS17, MRPS24, MRPS33, MTERF1, MTPN, MTSS2, MUC12, MUC17, MUC3A,
MYL10, MYL7, MYO1G, NAA38, NACAD, NAMPT, NAMPTP1, NCAPG2, NCF1, NDUFA5, NDUFB2, NEUROD6, NFE2L3, NIPSNAP2, NME8, NOD1, NOS3, NPC1L1, NPTX2, NPVF, NPY, NRCAM, NRF1, NSUN5, NSUN5P1,
NT5C3A, NUDCD3, NUDT1, NUP205, NUP42, NXPH1, OCM2, OGDH, OPN1SW, OR2F1, ORAI2, ORC5, OSBPL3, PALS2, PAPOLB, PARP12, PAX4, PAXIP1, PCLO, PCOLCE, PDAP1, PDE1C, PDGFA, PDIA4, PDK4,
PEG10, PEX1, PGAM2, PHF14, PHKG1, PHTF2, PIK3CG, PILRA, PILRB, PIP, PKD1L1-AS1, PLOD3, PMPCB, PMS2CL, PMS2P3, PMS2P9, PODXL, POLD2, POLM, POLR1F, POLR2J, POLR2J2, POLR2J3, POM121, POMZP3,
PON1, PON2, PON3, POP7, POR, POT1, POU6F2, PPIA, PPP1R17, PPP1R3A, PPP1R9A, PRKAG2, PRKAR1B, PRKAR2B, PRKRIP1, PRPS1L1, PRSS1, PRSS2, PSMA2, PSMC2, PSPH, PTCD1, PTN, PTPN12, PTPRN2,
PTPRZ1, PURB, PUS7, PVRIG, RABGEF1, RAC1, RALA, RAMP3, RAPGEF5, RARRES2, RASA4, RBM28, RBM48, RCC1L, RELN, REPIN1, RFC2, RHEB, RINT1, RN7SK, RNF216, RPA3, RUNDC3B, S100A11P1, SAMD9,
SBDS, SCIN, SCRN1, SDHAF3, SDK1, SEC61G, SEM1, SEMA3A, SEMA3C, SEMA3D, SEMA3E, SEPTIN7, SERPINE1, SFRP4, SGCE, SH2B2, SHH, SKAP2, SLC12A9, SLC13A1, SLC13A4, SLC25A13, SLC26A3, SLC26A4, SLC30A3,
SLC4A2, SMARCD3, SMO, SMURF1, SND1, SNX10, SNX13, SNX8, SOSTDC1, SP4, SPAM1, SRI, SRPK2, SRRT, SSBP1, SSC4D, ST7, STAG3, STAG3L1, STAG3L4, STARD3NL, STEAP1, STEAP2, STEAP4, STK17A,
STK31, STX1A, STYXL1, SUGCT, SUMF2, SUN1, SYPL1, TAC1, TAF6, TAS2R16, TAS2R3, TAS2R4, TAS2R5, TAX1BP1, TBL2, TBXAS1, TCAF1, TES, TFEC, TFPI2, TFR2, THSD7A, TMEM106B, TMEM140, TMEM168,
TMEM176A, TMEM176B, TMEM209, TMEM243, TMEM248, TNPO3, TNRC18, TNS3, TOMM7, TP53TG1, TPK1, TPST1, TRA2A, TRAPPC14, TRBC2, TRBV10-2, TRBV5-2, TRGC2, TRGV3, TRGV5P, TRIL, TRIM24, TRIM4, TRIM56, TRIP6,
TRPV5, TRPV6, TRRAP, TSC22D4, TSPAN12, TSPAN13, TWIST1, TYW1, UBE2D4, UBE2H, UBE3C, UPK3B, UPK3BL1, UPP1, URGCP, VGF, VIPR2, VOPP1, VPS41, VPS50, WASL, WDR91, WIPI2, WNT16, WNT2,
XRCC2, YKT6, YWHAG, ZAN, ZC3HAV1, ZCWPW1, ZDHHC4, ZKSCAN1, ZKSCAN5, ZMIZ2, ZNF107, ZNF117, ZNF12, ZNF138, ZNF212, ZNF273, ZNF277, ZNF282, ZNF3, ZNF394, ZNF398, ZNF767P, ZNF783, ZNF862, ZNHIT1,
ZPBP, ZYX

Gene set: 15902281-TableS1d
Study: PMID:15902281
Link: http://genesigdb.org/genesigdb/signaturedetail.jsp?signatureId=15902281-TableS1d
